Organism: Rattus norvegicus
Source: Gene Ontology annotations
Aspect: molecular function
Evidence codes: IBA biological aspect of ancestor; IEA electronic annotation; ISO sequence orthology

Genes annotated directly (4):
- Bnip3 (BCL2 interacting protein 3): enables, IEA; ISO
- Retreg1 (reticulophagy regulator 1): enables, ISO
- Retreg2 (reticulophagy regulator family member 2): enables, IBA; IEA; ISO
- Retreg3 (reticulophagy regulator family member 3): enables, ISO

GO term: endoplasmic reticulum-autophagosome adaptor activity
The binding activity of a molecule that brings together an ER membrane and an autophagosome membrane during reticulophagy.
Identifier: GO:0140506
Synonyms: autophagosome-endoplasmic reticulum anchor; autophagosome-ER anchor; ER- autophagosome anchor
Parent terms: is a autophagosome-membrane adaptor activity; is a endoplasmic reticulum-organelle membrane tether activity
